MCM3AP
Homo sapiens, miEAA, miRTarBase mature

microRNAs (7):
- hsa-let-7a-5p
- hsa-miR-218-5p
- hsa-miR-222-3p
- hsa-miR-26a-5p
- hsa-miR-3200-3p
- hsa-miR-484
- hsa-miR-615-3p
